# positive regulation of skeletal muscle contraction by regulation of release of sequestered calcium ion

Organism: Gallus gallus
Source: Gene Ontology annotations
Aspect: biological process
Evidence codes: IEA electronic annotation

Any process that activates, maintains or increases the frequency, rate or extent of skeletal muscle contraction via the regulation of the release of sequestered calcium ion by sarcoplasmic reticulum into cytosol. The sarcoplasmic reticulum is the endoplasmic reticulum of striated muscle, specialised for the sequestration of calcium ions that are released upon receipt of a signal relayed by the T tubules from the neuromuscular junction.

Genes annotated directly (1):
- GSTO2 (glutathione S-transferase omega 2): involved in, IEA

Identifier: GO:0014810
Parent terms: is a regulation of skeletal muscle contraction by regulation of release of sequestered calcium ion; is a positive regulation of striated muscle contraction
